Organism: Rattus norvegicus
Source: miEAA, miRBase Seed family mature

microRNAs (1):
rno-miR-218a-2-3p

microRNA set: AUGGUUC
